GO term: cell division
Species: Dictyostelium discoideum
Database: Gene Ontology annotations
Description: The process resulting in division and partitioning of components of a cell to form more cells; may or may not be accompanied by the physical separation of a cell into distinct, individually membrane-bounded daughter cells.
Identifier: GO:0051301
Parent terms: is a cellular process
Child terms with annotated genes: cytokinesis (147)
Aspect: biological process
Evidence codes: IBA biological aspect of ancestor; IEA electronic annotation

Genes annotated directly (1):
- spc25 (kinetochore protein Spc25): involved in, IEA

Genes annotated directly: involved in, IBA (10):
- DDB_G0278507 (hypothetical protein)
- DDB_G0278327 (hypothetical protein)
- anapc3 (anaphase promoting complex subunit 3)
- fszA (mitochondrial cell division protein)
- anapc6 (TPR repeat-containing protein)
- DDB_G0271694 (hypothetical protein)
- fszB (mitochondrial cell division protein)
- DDB_G0291013 (hypothetical protein)
- anapc8 (anaphase promoting complex subunit 8)
- anapc7 (anaphase promoting complex subunit 7)

Further genes annotated to more specific terms (147):
- abiA (component of SCAR regulatory complex)
- act1 (hypothetical protein)
- act10 (hypothetical protein)
- act11 (hypothetical protein)
- act12 (hypothetical protein)
- act13 (hypothetical protein)
- act14 (hypothetical protein)
- act15 (hypothetical protein)
- act16 (hypothetical protein)
- act19 (hypothetical protein)
- act2 (hypothetical protein)
- act20 (hypothetical protein)
- act21 (hypothetical protein)
- act4 (hypothetical protein)
- act5 (hypothetical protein)
- act6 (hypothetical protein)
- act7 (hypothetical protein)
- act8 (hypothetical protein)
- act9 (hypothetical protein)
- ak1 (Alpha kinase family protein)
- ap1b1 (adaptor-related protein complex 1, beta 1 subunit)
- arfA (ADP-ribosylation factor)
- calA (hypothetical protein)
- cap (cyclase associated protein)
- cenB (hypothetical protein)
- chcA (clathrin heavy chain)
- clc (clathrin light chain)
- cln3 (Batten's disease protein Cln3 family protein)
- cluA (150 kDa protein)
- corA (WD-40 repeat-containing protein)
- cpnA (copine A)
- cryS (crystal protein)
- ctxA (actin binding protein)
- ctxB (cortexillin II)
- DAip1 (WD40 repeat-containing protein)
- DDB_G0267588 (hypothetical protein)
- DDB_G0272192 (hypothetical protein)
- DDB_G0274805 (SH3 domain-containing protein)
- DDB_G0275495 (centrosomal protein 91 kDa)
- DDB_G0276689 (hypothetical protein)
- DDB_G0278793 (hypothetical protein)
- DDB_G0279649 (Arf GTPase activating protein)
- DDB_G0280249 (hypothetical protein)
- DDB_G0280437 (Ras GTPase)
- DDB_G0284065 (RapGAP/RanGAP domain-containing protein)
- DDB_G0284167 (RNA recognition motif-containing protein RRM)
- DDB_G0289033 (growth-arrest-specific protein 2 domain-containing protein)
- DDB_G0293786 (Ras GTPase)
- dlpA (dynamin like protein)
- dlpB (dynamin like protein)
- dlpC (dynamin like protein)
- dnmA (DNA -methyltransferase)
- dscA-1 (discoidin I, A chain)
- dscA-2 (discoidin I, A chain)
- dtfA (cell surface protein DTFA)
- dwwA (WW domain-containing protein)
- dymA (dynamin like protein)
- dynC (hypothetical protein)
- eb1 (microtubule-associated protein EB1)
- enlA (actin binding protein)
- epnA (hypothetical protein)
- forA (actin binding protein)
- forE (actin binding protein)
- forH (actin binding protein)
- fttB (hypothetical protein)
- gapA (IQGAP-related protein)
- gmfA (ADF/cofilin-like domain-containing protein)
- gskA (GSK family protein kinase)
- gxcT (C2H2-type zinc finger-containing protein)
- hbx4 (homeodomain containing protein)
- hd (Huntingtin family protein)
- hspc300 (component of SCAR regulatory complex)
- icpA (inner centromere protein, ARK binding region family protein)
- ino1 (inositol-3-phosphate synthase)
- kif12 (kinesin family member 12)
- lmpA (lysosomal integral membrane glycoprotein)
- lvsA (BEACH domain-containing protein)
- mhcA (myosin II heavy chain)
- mhkA (Alpha kinase family protein)
- mhkB (Alpha kinase family protein)
- mhkC (Alpha kinase family protein)
- mhkD (Alpha kinase family protein)
- mlcE (essential myosin light chain)
- mlcR (Regulatory myosin light chain)
- mlkA (CAM kinase)
- mtaA (XMAP215 family protein)
- napA (component of SCAR regulatory complex)
- ndrC (NDR family protein kinase)
- pakA (PAKA subfamily protein kinase)
- pakB (PAKA subfamily protein kinase)
- pakC (PAKA subfamily protein kinase)
- pats1 (ROCO family protein kinase)
- paxB (hypothetical protein)
- phdA (PH domain-containing protein)
- phg2 (ARK family protein kinase)
- piaA (cytosolic regulator of adenylate cyclase)
- pirA (component of SCAR regulatory complex)
- pkbA (AKT family protein kinase)
- ppk1 (poly P kinase)
- proA (profilin I)
- proB (profilin II)
- psmC1 (26S protease regulatory subunit 4)
- pten (3-phosphatidylinositol 3-phosphatase)
- rac1A (Rho GTPase)
- rac1B (Rho GTPase)
- rac1C (Rho GTPase)
- racA (Rho GTPase)
- racC (Rho GTPase)
- racE (Rho GTPase)
- racF1 (Rho GTPase)
- racF2 (Rho GTPase)
- racG (Rho GTPase)
- racH (Rho GTPase)
- racL (Rho GTPase)
- racM (Rho GTPase)
- racN (Rho GTPase)
- racO (Rho GTPase)
- racQ (Rho GTPase)
- rapA (Ras GTPase)
- rapC (Ras GTPase)
- rasB (Ras GTPase)
- rasC (Ras GTPase)
- rasD (Ras GTPase)
- rasG (Ras GTPase)
- rasS (Ras GTPase)
- rasU (Ras GTPase)
- rasV (Ras GTPase)
- rasW (Ras GTPase)
- rasX (Ras GTPase)
- rasY (Ras GTPase)
- rasZ (Ras GTPase)
- rdiA (hypothetical protein)
- rgaA (IQGAP-related protein)
- rps6 (40S ribosomal protein S6)
- rsmA (small GTPase)
- rsmB (small GTPase)
- sadA (substrate adhesion molecule)
- scrA (hypothetical protein)
- sepA (armadillo repeat-containing protein)
- sodC (superoxide dismutase)
- spkA-1 (ARK family protein kinase)
- spkA-2 (ARK family protein kinase)
- sun2 (SUN domain-containing protein 2)
- talA (hypothetical protein)
- vinA (vinculin A)
- vwkA (Alpha kinase family protein)
- zizB (DOCK family protein)
